# Amoebiasis

Organism: Mus musculus
Source: miEAA, KEGG mature

microRNAs (170):
mmu-miR-335-3p, mmu-miR-291b-3p, mmu-miR-129-5p, mmu-miR-466o-3p, mmu-miR-208a-5p, mmu-miR-1971, mmu-miR-1898, mmu-miR-15a-5p, mmu-miR-135b-5p, mmu-miR-141-3p, mmu-miR-466d-5p, mmu-miR-29b-2-5p, mmu-miR-7b-5p, mmu-miR-694, mmu-miR-185-5p, mmu-miR-3097-5p, mmu-miR-298-5p, mmu-miR-466f, mmu-miR-741-3p, mmu-miR-7a-2-3p, mmu-miR-669b-5p, mmu-miR-27a-3p, mmu-miR-146b-5p, mmu-miR-743b-3p, mmu-miR-125b-5p,
mmu-miR-5113, mmu-miR-669o-5p, mmu-let-7i-5p, mmu-miR-103-3p, mmu-let-7b-5p, mmu-miR-877-5p, mmu-miR-29b-1-5p, mmu-miR-10b-5p, mmu-miR-703, mmu-miR-31-5p, mmu-miR-381-3p, mmu-miR-17-5p, mmu-miR-200a-3p, mmu-miR-351-5p, mmu-miR-466l-5p, mmu-miR-3097-3p, mmu-miR-706, mmu-miR-466d-3p, mmu-miR-539-3p, mmu-miR-3098-3p, mmu-miR-3095-5p, mmu-miR-683, mmu-miR-182-5p, mmu-miR-362-3p, mmu-miR-669f-3p,
mmu-miR-3087-3p, mmu-miR-1949, mmu-miR-503-5p, mmu-miR-296-3p, mmu-miR-126a-3p, mmu-miR-3100-3p, mmu-miR-343, mmu-miR-329-3p, mmu-miR-466f-3p, mmu-miR-146a-5p, mmu-miR-3082-5p, mmu-miR-210-3p, mmu-miR-139-5p, mmu-miR-692, mmu-miR-1843b-5p, mmu-miR-3102-3p, mmu-miR-203-3p, mmu-miR-297b-5p, mmu-miR-5125, mmu-miR-181b-5p, mmu-miR-3110-5p, mmu-miR-26a-5p, mmu-miR-1897-5p, mmu-miR-5098, mmu-miR-34a-5p,
mmu-miR-145a-5p, mmu-miR-19b-3p, mmu-miR-466a-3p, mmu-let-7e-5p, mmu-miR-3470b, mmu-miR-324-3p, mmu-miR-3057-5p, mmu-miR-206-3p, mmu-miR-150-5p, mmu-miR-187-3p, mmu-miR-1896, mmu-miR-873a-5p, mmu-miR-362-5p, mmu-miR-410-5p, mmu-miR-34b-5p, mmu-miR-1a-3p, mmu-miR-495-3p, mmu-miR-676-3p, mmu-miR-466i-3p, mmu-miR-466p-3p, mmu-miR-466k, mmu-miR-199a-5p, mmu-miR-9-5p, mmu-miR-142a-3p, mmu-miR-5101,
mmu-miR-1192, mmu-miR-340-5p, mmu-miR-669g, mmu-miR-133a-3p, mmu-miR-7a-5p, mmu-miR-743a-3p, mmu-miR-7a-1-3p, mmu-miR-382-3p, mmu-miR-467f, mmu-miR-882, mmu-miR-377-3p, mmu-miR-466i-5p, mmu-miR-3086-3p, mmu-miR-466b-3p, mmu-miR-669m-3p, mmu-miR-181a-5p, mmu-miR-466n-3p, mmu-miR-541-5p, mmu-miR-466m-3p, mmu-miR-10a-5p, mmu-miR-29b-3p, mmu-miR-24-3p, mmu-miR-1b-5p, mmu-miR-425-5p, mmu-miR-98-5p,
mmu-miR-466c-3p, mmu-miR-34c-5p, mmu-miR-122-5p, mmu-miR-1955-5p, mmu-miR-19a-3p, mmu-miR-466e-3p, mmu-miR-23a-3p, mmu-miR-297c-5p, mmu-miR-2136, mmu-miR-467g, mmu-miR-346-5p, mmu-miR-876-5p, mmu-miR-190a-5p, mmu-miR-223-3p, mmu-miR-297a-5p, mmu-miR-297b-3p, mmu-miR-466l-3p, mmu-miR-1934-5p, mmu-miR-5110, mmu-miR-878-5p, mmu-miR-3473c, mmu-miR-665-3p, mmu-miR-124-3p, mmu-miR-33-3p, mmu-miR-136-5p,
mmu-miR-542-3p, mmu-miR-205-5p, mmu-miR-1981-5p, mmu-miR-140-3p, mmu-miR-130b-3p, mmu-miR-717, mmu-miR-339-5p, mmu-miR-207, mmu-miR-149-5p, mmu-miR-342-3p, mmu-miR-669c-5p, mmu-miR-23b-3p, mmu-miR-29a-3p, mmu-miR-3090-3p, mmu-miR-1b-3p, mmu-miR-125a-5p, mmu-miR-3471, mmu-miR-344f-3p, mmu-miR-5127, mmu-miR-3473a
